Organism: Homo sapiens
Source: Gene Ontology annotations
Aspect: molecular function
Evidence codes: IBA biological aspect of ancestor; IDA direct assay; IEA electronic annotation; ISS sequence or structural similarity; TAS traceable author statement

Genes annotated directly (15):
- SLC17A6 (solute carrier family 17 member 6): enables, TAS; IBA
- SLC17A7 (solute carrier family 17 member 7): enables, TAS; IBA; IEA
- SLC17A8 (solute carrier family 17 member 8): enables, TAS; IBA
- SLC1A1 (solute carrier family 1 member 1): enables, IDA PMID:12562531; IDA PMID:21123949; IDA PMID:7521911; IDA (occurs in plasma membrane) PMID:7914198; 2 more
- SLC1A2 (solute carrier family 1 member 2): enables, TAS (occurs in hepatocyte; part of L-glutamate import across plasma membrane) PMID:21757002; IDA PMID:7521911; IBA; IEA
- SLC1A3 (solute carrier family 1 member 3): enables, IDA PMID:7521911; IBA; IEA
- SLC1A4 (solute carrier family 1 member 4): enables, TAS (occurs in hepatocyte; part of L-glutamate import across plasma membrane) PMID:21757002; IBA
- SLC1A5 (solute carrier family 1 member 5): enables, IBA
- SLC1A6 (solute carrier family 1 member 6): enables, IDA (occurs in plasma membrane) PMID:7791878; IBA; IEA
- SLC1A7 (solute carrier family 1 member 7): enables, TAS PMID:9108121; IBA; IEA
- SLC25A12 (solute carrier family 25 member 12): enables, IBA; IEA
- SLC25A13 (solute carrier family 25 member 13): enables, IBA; IEA
- SLC25A18 (solute carrier family 25 member 18): enables, IBA
- SLC25A22 (solute carrier family 25 member 22): enables, IDA PMID:11897791; IBA; IEA
- SLC38A6 (solute carrier family 38 member 6): enables, ISS; IEA

Further genes annotated to more specific terms (1):
SLC7A11

GO term: L-glutamate transmembrane transporter activity
Enables the transfer of L-glutamate from one side of a membrane to the other. L-glutamate is the anion of 2-aminopentanedioic acid.
Identifier: GO:0005313
Parent terms: is a dicarboxylic acid transmembrane transporter activity; is a acidic amino acid transmembrane transporter activity; is a L-amino acid transmembrane transporter activity
Child terms with annotated genes: high-affinity L-glutamate transmembrane transporter activity (5); cystine:glutamate antiporter activity (1); L-glutamate:proton antiporter activity (2); L-glutamate uniporter activity (3)
